Organism: Homo sapiens
Source: Gene Ontology annotations
Aspect: biological process
Evidence codes: IBA biological aspect of ancestor

Genes annotated directly (1):
- CEND1 (cell cycle exit and neuronal differentiation 1): involved in, IBA

GO term: radial glia guided migration of cerebellar granule cell
The inward migration of postmitotic granule cells along a radial glial cell from the external granule layer to the internal granule cell layer.
Identifier: GO:0021933
Parent terms: is a hindbrain radial glia guided cell migration
